Organism: Nakaseomyces glabratus CBS 138
Source: Gene Ontology annotations
Aspect: molecular function
Evidence codes: IEA electronic annotation

Genes annotated directly (1):
- CAGL0F00979g: enables, IEA

GO term: 8-oxo-7,8-dihydroguanine DNA N-glycosylase activity
Catalysis of the removal of 8-oxo-7,8-dihydroguanine bases by cleaving the N-C1' glycosidic bond between the oxidized purine and the deoxyribose sugar.
Identifier: GO:0034039
Synonyms: 8-oxoG DNA N-glycosylase activity
Parent terms: is a oxidized purine nucleobase lesion DNA N-glycosylase activity
